Organism: Caenorhabditis elegans
Source: Alliance of Genome Resources disease annotations
Evidence codes: IEA electronic annotation

Associated genes (4):
- glb-14 (Globin domain-containing protein): implicated via orthology, IEA based on HBB (Hsa)
- glb-34 (Globin domain-containing protein): implicated via orthology, IEA based on HBB (Hsa)
- gst-10 (Glutathione S-transferase P 10;glutathione transferase): implicated via orthology, IEA based on GSTM1 (Hsa)
- gst-23 (Glutathione S-transferase): implicated via orthology, IEA based on GSTM1 (Hsa)

Disease: acute chest syndrome
A lung disease that involves a vasoocclusive crisis of the pulmonary vasculature seen in patients with sickle cell anemia. The crisis is initiated by a lung infection, and the resulting inflammation and loss of oxygen tension leads to sickling of red cells and further vasoocclusion. The disease has symptom fever, has symptom pleuritic chest pain, has symptom tachypnea, has symptom cough, has symptom hypoxemia, has symptom marked leukocytosis, and has symptom diffuse infiltrates on chest radiograph.
Identifier: DOID:1584
Synonyms: acute chest syndrome in sickle cell disease; Acute Chest Syndromes
Parent terms: is a sickle cell anemia; is a syndrome; is a lung disease; is a Respiration Disorders
